Organism: Homo sapiens
Source: miEAA, NPInter precursor

microRNAs (1):
- hsa-mir-448

microRNA set: RP11-33A14.1
